Organism: Homo sapiens
Source: Alliance of Genome Resources disease annotations
Evidence codes: IAGP association of genotype and phenotype; IEA electronic annotation

Associated genes (6):
- CAT (catalase): implicated, IAGP PMID:14580687
- CTSB (cathepsin B): implicated, IAGP
- GSTM1 (glutathione S-transferase mu 1): implicated, IAGP PMID:12485442
- KRT14 (keratin 14): marker via orthology, IEA based on Krt14 (Rno)
- MPO (myeloperoxidase): implicated, IAGP PMID:14580687
- SMARCAD1 (SNF2 related chromatin remodeling ATPase with DExD box 1): implicated, IAGP

Further genes annotated to more specific terms (113):
AAGAB ABCA12 ABHD4 ABHD5 ACSL3 ACSL4 ALDH3A1 ALDH3A2 ALDH3B1 ALDH3B2 ALOX12B ALOXE3 ANXA1 AP1S1 AQP5 ASPRV1 ATP2A2 CASP14 CAST CDKN1A CERS3 CST6 CTSC CYP26A1 CYP4F22
DSG1 DSP ELOVL1 ERCC2 EREG FDPS FGF2 FLG FOXP3 GBA1 GJA1 GJB2 GJB3 GJB4 GNPNAT1 HGF HIF1A ICAM1 IGFBP3 IL1A IL1B IL1R1 IL2 IL6 JUP
KANK2 KDSR KLK11 KNSTRN KRT1 KRT10 KRT16 KRT2 KRT6C KRT83 KRT9 LBR LIPN LRP1 LTV1 MBTPS2 MDM2 MMP1 MMP2 MMP9 MVD MVK NIPAL4 NSDHL OCA2
ORAI1 PERP PHGDH PIGA PIGL PIK3CA PMVK PNPLA1 PNPLA2 PNPLA3 PNPLA5 PRSS8 RELA RHBDF2 SDR9C7 SERPINB7 SLC17A9 SLC27A4 SLURP1 SLURP2 SNAP29 SPINK5 ST14 STAT4 STIM1
STS SULT2B1 TGFB1 TGM1 TLR2 TLR4 TNF TP53 TRPM4 TRPV3 TUFT1 VEGFA WNT10A

Disease: keratosis
A skin disease characterized_by growth of keratin on the skin or mucous membranes.
Identifier: DOID:161
Synonyms: Keratoderma Blennorrhagicum; Keratoma; Keratomas; Keratoses; Keratosis Blennorrhagica
Parent terms: is a skin disease
Child terms with annotated genes: erythrokeratodermia variabilis (8); acrokeratosis verruciformis (1); PLACK syndrome (1); ichthyosis (53); keratosis follicularis (4); palmoplantar keratosis (25); porokeratosis (5); seborrheic keratosis (2); cholesteatoma (21); actinic keratosis (4)
